# maintenance of DNA repeat elements

Organism: Rattus norvegicus
Source: Gene Ontology annotations
Aspect: biological process
Evidence codes: IEA electronic annotation; ISO sequence orthology

Any process involved in sustaining the fidelity and copy number of DNA repeat elements.

Genes annotated directly (4):
- Axin2 (axin 2): involved in, IEA; ISO
- Msh2 (mutS homolog 2): involved in, ISO
- Msh3 (mutS homolog 3): involved in, ISO
- Tcf7l2 (transcription factor 7 like 2): involved in, IEA; ISO

Shown not to apply (1):
- Msh6 (mutS homolog 6): involved in, ISO

Further genes annotated to more specific terms (1):
Zmpste24

Identifier: GO:0043570
Parent terms: is a DNA metabolic process; is a chromosome organization
Child terms with annotated genes: maintenance of rDNA (1)
